Gene list: TG(24:1(15Z)/20:0/22:5(7Z,10Z,13Z,16Z,19Z))
Species: Homo sapiens
Database: Harmonizome dataset HMDB Metabolites of Enzymes
Link: http://www.hmdb.ca/metabolites/HMDB51994
Set type: metabolite
Association: protein-metabolite associations by manual literature curation
Measurement: association by literature curation

Genes (34):
- APOA1 (apolipoprotein A1)
- LIPC (lipase C, hepatic type)
- DGAT2 (diacylglycerol O-acyltransferase 2)
- CPT1A (carnitine palmitoyltransferase 1A)
- MOGAT3 (monoacylglycerol O-acyltransferase 3)
- LIPF (lipase F, gastric type)
- MTTP (microsomal triglyceride transfer protein)
- LIPE (lipase E, hormone sensitive type)
- P4HB (prolyl 4-hydroxylase subunit beta)
- LIPG (lipase G, endothelial type)
- PNLIPRP2 (pancreatic lipase related protein 2 (gene/pseudogene))
- CEL (carboxyl ester lipase)
- CETP (cholesteryl ester transfer protein)
- DGAT1 (diacylglycerol O-acyltransferase 1)
- MOGAT2 (monoacylglycerol O-acyltransferase 2)
- CPT1B (carnitine palmitoyltransferase 1B)
- LIPA (lipase A, lysosomal acid type)
- APOA4 (apolipoprotein A4)
- CD36 (CD36 molecule (CD36 blood group))
- SLC27A1 (solute carrier family 27 member 1)
- APOB (apolipoprotein B)
- MOGAT1 (monoacylglycerol O-acyltransferase 1)
- CPT2 (carnitine palmitoyltransferase 2)
- PNLIPRP1 (pancreatic lipase related protein 1)
- MGLL (monoglyceride lipase)
- LPL (lipoprotein lipase)
- CES1 (carboxylesterase 1)
- PNPLA4 (patatin like domain 4, phospholipase and triacylglycerol lipase)
- APOC3 (apolipoprotein C3)
- PNPLA3 (patatin like domain 3, 1-acylglycerol-3-phosphate O-acyltransferase)
- PLB1 (phospholipase B1)
- APOA5 (apolipoprotein A5)
- APOE (apolipoprotein E)
- PNLIP (pancreatic lipase)
